Drug targets in DrugBank (Homo sapiens), drug, status and target genes

Nebivolol (approved): ADRB3, ADRB1, ADRB2
OT-730 (status not stated): ADRB3
Oxprenolol (approved): ADRB3, ADRB1, ADRB2
PW2101 (status not stated): ADRB3, ADRB1, ADRB2
Prenalterol (experimental): ADRB3
Rimiterol (experimental): ADRB3
Ritobegron (status not stated): ADRB3
Salmeterol (approved): ADRB3, ADRB1, ADRB2
Solabegron (status not stated): ADRB3
Terbutaline (approved): ADRB3, ADRB1, ADRB2
Trihexyphenidyl (approved): ADRB3, CHRM2, CHRM3, CHRM1, CHRM4, CHRM5
Vibegron (approved): ADRB3
Xamoterol (approved): ADRB3, ADRB1
6-O-Phosphoryl Inosine Monophosphate (experimental): ADSS1
Adenylosuccinic acid (experimental): ADSS1
Alanosine (status not stated): ADSS1, ADSS2
Hadacidin (experimental): ADSS1, IMPDH1
Inosinic Acid (experimental): ADSS1, IMPDH1, IMPDH2, PYGM
(5R)-2-sulfanyl-5-[4-(trifluoromethyl)benzyl]-1,3-thiazol-4(5H)-one (experimental): AFDN
Azeliragon (status not stated): AGER
Pyridoxamine (status not stated): AGER
Azilsartan medoxomil (approved): AGTR1
Candesartan (experimental): AGTR1
Candesartan cilexetil (approved): AGTR1
Eprosartan (approved): AGTR1
Fimasartan (status not stated): AGTR1
Forasartan (experimental): AGTR1
Irbesartan (approved): AGTR1, JUN
Losartan (approved): AGTR1, EPOR
Olmesartan (approved): AGTR1
Saprisartan (experimental): AGTR1
TRV-120027 (status not stated): AGTR1
Telmisartan (approved): AGTR1, PPARG
Valsartan (approved): AGTR1
Angiotensin II (approved): AGTR2, AGTR1
Buloxibutid (status not stated): AGTR2
CYT006-AngQb (status not stated): AGTR2, AGTR1
Olodanrigan (status not stated): AGTR2
Saralasin (status not stated): AGTR2, AGTR1
Sparsentan (approved): AGTR2, AGTR1, EDNRA
